Gene group: SF3a complex (SF3A)
Species: Homo sapiens
Database: HGNC gene groups
Description: References: PMID:22314233, PMID:25658809.
Identifier: HGNC group 1555
Parent terms: subgroup of U2 small nuclear ribonucleoprotein

Members (3):
- SF3A1 (splicing factor 3a subunit 1)
- SF3A3 (splicing factor 3a subunit 3)
- SF3A2 (splicing factor 3a subunit 2)
